t99-vena-cava_male_8w
Rattus norvegicus (genes given as human orthologs), Harmonizome dataset MoTrPAC Rat Endurance Exercise Training

rat tissue sample identified by [tissue]_[sex]_[age in weeks] (Molecular Transducers of Physical Activity Consortium)

Set type: tissue sample
Association: gene-tissue sample association by differential expression of gene across tissue samples
Measurement: gene expression by RNA-seq

High expression (6):
GUCY2GP, TKFC, IGFN1, SYTL5, KRT14, CALML3

Low expression (10):
CXCR1 PLA2G1B ATP13A4 IGSF5 TLX2 JHY ENTPD8 WDR62 APOF FOXA2
